visual learning
Homo sapiens, Harmonizome dataset GO Biological Process Annotations 2023

Any process in an organism in which a change in behavior of an individual occurs in response to repeated exposure to a visual cue. (Gene Ontology, GO_0008542)

Link: http://amigo.geneontology.org/amigo/term/GO_0008542
Set type: biological process
Association: gene-biological process associations from curated gene annotations
Measurement: association by literature curation

Genes (12):
ABCA7, APP, CHRNB2, DRD1, DRD2, DRD3, FOXB1, GRIN1, NETO1, NF1, RGS14, TAFA2
